mesoderm morphogenesis
Mus musculus, Gene Ontology annotations

The process in which the anatomical structures of the mesoderm are generated and organized.

Identifier: GO:0048332
Parent terms: is a tissue morphogenesis; part of mesoderm development
Child terms with annotated genes: mesoderm formation (72); axial mesoderm morphogenesis (5); mesoderm structural organization (1); paraxial mesoderm morphogenesis (13); lateral mesoderm morphogenesis (2); intermediate mesoderm morphogenesis (1)
Aspect: biological process
Evidence codes: IEA electronic annotation; IMP mutant phenotype; ISO sequence orthology; ISS sequence or structural similarity

Genes annotated directly (2):
- Setd2 (SET domain containing 2): acts upstream of or within, IMP PMID:20133625
- Tbx3 (T-box 3): involved in, ISS; IEA; ISO

Further genes annotated to more specific terms (74):
Hand1, Gpi1, Itgb1, Prkar1a, Axin1, Taf10, Wnt3a, Prkaca, Acvr1, Nanog, Itga3, Foxc1, Snai1, Smad3, Hoxa11, Epha2, Msgn1, Twsg1, Etv2, Chrd, Bmp4, Hmga2, Tal1, Itga2, Tlx2,
Tbx19, Epb41l5, Htt, Eomes, Bmp7, Itgb3, T, Dkk1, Eya1, Mesp1, Pax2, Armc5, Nog, Smad2, Mesp2, Inhba, Srf, Pofut2, Ext2, Wls, Smad1, Foxf1, Kdm6a, Ecsit, Nr4a3,
Ahdc1, Wnt3, Hnf1a, Exoc4, Tcf7l1, Wnt5a, Kdm6b, Txnrd1, Lef1, Crb2, Itga8, Wnt11, Tbx6, Bmpr2, Nckap1, Nf2, Scx, Six2, Apela, Bmpr1a, Pou5f1, Foxc2, Macf1, Nodal
